# Elob (elongin B)

Organism: Mus musculus
Source: TransmiR v3, ChIP-seq

Level 1: binding at a predicted promoter (2):
mmu-mir-6236 mmu-mir-3083b
